Disease: split hand-foot malformation
Species: Caenorhabditis elegans
Database: Alliance of Genome Resources disease annotations
Description: A bone development disease characterized by malformation of the central rays of the autopod and presenting with syndactyly, median clefts of the hands and feet, and aplasia and/or hypoplasia of the phalanges, metacarpals, and metatarsals. Some patients also have mental retardation, ectodermal and craniofacial findings, and orofacial clefting.
Identifier: DOID:0090020
Synonyms: lobster-claw deformity; split hand/foot malformation; split-hand deformity; split hand foot deformity
Parent terms: is a bone development disease; is a Congenital Limb Deformities
Child terms with annotated genes: split hand-foot malformation 1 (1); split hand-foot malformation 1 with sensorineural hearing loss (1); split hand-foot malformation 6 (1)
Evidence codes: IEA electronic annotation

Associated genes (1):
- zak-1 (Mitogen-activated protein kinase kinase kinase zak-1): implicated via orthology, IEA based on Map3k20 (Mmu)

Further genes annotated to more specific terms (2):
ceh-43 lin-44
